Relations of Homo sapiens ZMIZ1-AS1 in curated interaction databases, through Pathway Commons

ZMIZ1-AS1 interacts with PTBP1 (BioGRID) [PMID 34508303].